Organism: Homo sapiens
Source: Probes & Drugs

Targets (6):
- MTOR (mechanistic target of rapamycin kinase): biochemical pActivity 5.0
- PIK3CA (phosphatidylinositol-4,5-bisphosphate 3-kinase catalytic subunit alpha): inhibitor; biochemical pActivity 8.4
- PIK3CB (phosphatidylinositol-4,5-bisphosphate 3-kinase catalytic subunit beta): inhibitor; biochemical pActivity 9.3
- PIK3CD (phosphatidylinositol-4,5-bisphosphate 3-kinase catalytic subunit delta): inhibitor; biochemical pActivity 10.0
- PIK3CG (phosphatidylinositol-4,5-bisphosphate 3-kinase catalytic subunit gamma): inhibitor; biochemical pActivity 6.23
- PRKDC (protein kinase, DNA-activated, catalytic subunit): inhibitor; biochemical pActivity 8.3; cellular pActivity 6.87

Compound: KU-0060648
